Organism: Macaca mulatta
Source: Gene Ontology annotations
Aspect: biological process
Further genes annotated only to more specific terms: 492
Evidence codes: IBA biological aspect of ancestor; IEA electronic annotation; ISS sequence or structural similarity

Genes annotated directly (5):
- C2CD4A (C2 calcium dependent domain containing 4A): involved in, IBA; IEA
- C2CD4B (C2 calcium dependent domain containing 4B): involved in, IBA; IEA
- CXCL8 (C-X-C motif chemokine ligand 8): involved in, IEA; ISS
- PTK2B (protein tyrosine kinase 2 beta): involved in, IEA; IBA
- TNC (tenascin C): involved in, IBA; IEA

Genes annotated directly: involved in, IEA (32):
PIK3CB, FES, TNN, PIK3CD, LMO7, NUAK1, DLL1, TNR, CXCR3, PML, CXCR4, PPP1R12A, AGER, IL18, ABL1, EPHA2, LAMA3, ABL2, PLAUR, VTN, EPHA1, EMCN, PLAU, LAMA2, PTPRJ,
LAMA5, RET, GPR4, LAMA4, YTHDF2, EPHA8, PPP1CB

Genes annotated directly: involved in, IBA (5):
CBLL1, CBLL2, CYTIP, PTK2, TNXB

GO term: regulation of cell adhesion
Any process that modulates the frequency, rate or extent of attachment of a cell to another cell or to the extracellular matrix.
Identifier: GO:0030155
Parent terms: is a regulation of cellular process
Regulates: regulates cell adhesion
Child terms with annotated genes: negative regulation of cell adhesion (192); regulation of cell-substrate adhesion (144); regulation of cell-cell adhesion (330); regulation of cell adhesion mediated by integrin (35); positive regulation of cell adhesion (298); regulation of cell adhesion involved in heart morphogenesis (3)
